Organism: Mus musculus
Source: RegNetwork

Targets (22):
Skida1, Rbm33, Btrc, Slc33a2, Ubald2, Nxf1, Ropn1, Ccdc117, Mettl9, Ankzf1, Fhl2, Pde1c, Smc3, Cited2, Abl2, Mbnl2, Ank2, Itsn1, Atxn2, BC030336, Rbm5, Mars2

Regulator: mmu-miR-141-5p
